Organism: Mus musculus
Source: Gene Ontology annotations
Aspect: biological process
Evidence codes: IEA electronic annotation; IGI genetic interaction; ISO sequence orthology

Genes annotated directly (6):
- Ankrd1 (ankyrin repeat domain 1): acts upstream of or within, IGI with Csrp3 PMID:27353086
- Csrp3 (cysteine and glycine-rich protein 3): acts upstream of or within, IGI with Ankrd1 PMID:27353086
- Dgkh (diacylglycerol kinase, eta): involved in, ISO
- Plcd1 (phospholipase C, delta 1): involved in, IEA; ISO
- Prkcd (protein kinase C, delta): involved in, IEA; ISO
- Prkch (protein kinase C, eta): involved in, ISO; IEA

GO term: phospholipase C/protein kinase C signal transduction
An intracellular signaling cassette that starts with activation of phospholipase C (PLC) activity and ends with the activation of protein kinase C (PKC). PLC produces inositol 1,4,5-trisphosphate (IP3) and diacylglycerol (DAG). IP3 regulates the opening of calcium channels in intracellular calcium store, leading to the release of calcium into the cytosol. Calcium and DAG activate protein kinase C (PKC), which in turn activates downstream effectors. This cassette is often part of the phospholipase C-activating G protein-coupled receptor signaling pathway.
Identifier: GO:0141212
Synonyms: PLC/PKC signaling; PLC/PKC/PKD signaling
Parent terms: is a intracellular signaling cassette
